Organism: Mus musculus
Source: MSigDB 2026.2.Mm, Mammalian Phenotype Ontology

Members (5):
Fign, Vsx2, Gli3, Ctnnb1, Fgf10

Gene list: MP_ABNORMAL_HARDERIAN_GLAND_SIZE
anomaly in the average size of the sebaceous gland located behind the eyeball that excretes fluid that facilitates movement of the nictitating membrane
Exact source: MP:0013442
